Organism: Homo sapiens
Source: Harmonizome dataset GO Biological Process Annotations 2025
Set type: biological process
Association: gene-biological process associations from curated gene annotations
Measurement: association by literature curation

Genes (15):
TAFA3, NR1D1, IL4, PTPRC, CD200R1, CD200, GRN, SBNO1, TNFRSF1B, CST7, LDLR, IGF1, CX3CL1, TREM2, SYT12

Gene set: negative regulation of neuroinflammatory response
Link: http://amigo.geneontology.org/amigo/term/GO:0150079
